methylenetetrahydrofolate dehydrogenase (NADP+) activity
Candida dubliniensis CD36, Gene Ontology annotations

Catalysis of the reaction: (6R)-5,10-methylene-5,6,7,8-tetrahydrofolate + NADP+ = (6R)-5,10-methenyltetrahydrofolate + NADPH.

Identifier: GO:0004488
Parent terms: is a oxidoreductase activity, acting on the CH-NH group of donors, NAD or NADP as acceptor
Aspect: molecular function
Evidence codes: IEA electronic annotation

Genes annotated directly (2):
- CD36_44370 (methylenetetrahydrofolate dehydrogenase (NAD(+))): enables, IEA
- MIS12 (Mis12p): enables, IEA
